Organism: Homo sapiens
Source: GenCC gene-disease validity submissions

Genes (1):
- ADGRG1 (adhesion G protein-coupled receptor G1): definitive (autosomal recessive, Ambry Genetics); definitive (autosomal recessive, ClinGen) PMID:15044805 PMID:16240336; strong (autosomal recessive, Labcorp Genetics (formerly Invitae)) PMID:15044805 PMID:16240336; definitive (autosomal recessive, G2P) PMID:15044805; 2 more

Disease: bilateral frontoparietal polymicrogyria
Identifier: MONDO:0011738
